# GOBP_TYPE_B_PANCREATIC_CELL_APOPTOTIC_PROCESS

Organism: Mus musculus
Source: MSigDB 2026.2.Mm, GO biological process

type B pancreatic cell apoptotic process

Members (18):
Hdac1, Wfs1, Srsf6, Tcf7l2, Hdac3, Ager, Isl1, Spop, Cartpt, Eif2s1, Ngf, Ryr2, Cast, Neurod1, Psmd9, Mapk8, Capn10, Pdx1

Exact source: GO:0097050
